Organism: Homo sapiens
Source: DisGeNET, all sources
Class: Mental or Behavioral Dysfunction

Score below 0.1, mostly text-mined (17):
FCGR1A, FCGR1BP, ACVR1, OPN1SW, CALM1, CALM2, CALM3, KRIT1, CSE1L, CTNND1, BCAR1, CEP43, CHTOP, CREBZF, CAMKMT, TMTC3, TMX2-CTNND1

Disease: Cancerophobia
UMLS: C0233705
